Organism: Drosophila melanogaster
Source: Alliance of Genome Resources disease annotations
Evidence codes: IEA electronic annotation

Associated genes (1):
- CG13287 (uncharacterized protein): implicated via orthology, IEA based on PRDM8 (Hsa)

Disease: progressive myoclonus epilepsy 10
A progressive myoclonus epilepsy characterized by onset of progressive myoclonus, ataxia, spasticity, dysarthria, and cognitive decline in the first decade of life that has material basis in homozygous or compoud heterozygous mutation in the PRDM8 gene on chromosome 4q21.21.
Identifier: DOID:0111445
Synonyms: early-onset Lafora body disease; EPM10; progressive myoclonic epilepsy 10
Parent terms: is a autosomal recessive disease; is a progressive myoclonus epilepsy
